Organism: Homo sapiens
Source: Enrichr library PFOCR Pathways 2023
Set type: genes read from a pathway figure of a published paper
Resource: https://pfocr.wikipathways.org/

Genes (12):
APC, AR, CDH1, EGF, GSK3B, HGF, IGF1, IL6R, PTEN, SRC, TF, TRF

Set: PMC6429226 F3
Study: PMC6429226
